# bone sialoprotein binding

Organism: Mus musculus
Source: Gene Ontology annotations
Aspect: molecular function
Evidence codes: ISO sequence orthology

Binding to a bone sialoprotein, an extracellular matrix glycoprotein found on the surface of bones and dentin.

Genes annotated directly (1):
- Anxa2 (annexin A2): enables, ISO

Identifier: GO:0044730
Synonyms: bone sialoprotein II binding
Parent terms: is a protein binding; is a extracellular matrix binding
